# mir1423p

Organism: Homo sapiens
Source: Harmonizome dataset GeneRIF Biological Term Annotations
Set type: biological term
Association: gene-biological term associations from literature-supported statements describing functions of genes
Measurement: association by literature curation

Genes (16):
- ABCG2 (ATP binding cassette subfamily G member 2 (JR blood group))
- ATG16L1 (autophagy related 16 like 1)
- FCER1A (Fc epsilon receptor Ia)
- KMT2A (lysine methyltransferase 2A)
- LGR5 (leucine rich repeat containing G protein-coupled receptor 5)
- MIR133A1 (microRNA 133a-1)
- MIR139 (microRNA 139)
- MIR142 (microRNA 142)
- MIR21 (microRNA 21)
- MIR29A (microRNA 29a)
- MIR494 (microRNA 494)
- PROM1 (prominin 1)
- PTPN23 (protein tyrosine phosphatase non-receptor type 23)
- RAC1 (Rac family small GTPase 1)
- TGFBR1 (transforming growth factor beta receptor 1)
- WASL (WASP like actin nucleation promoting factor)
